# L-iditol 2-dehydrogenase (NAD+) activity

Organism: Drosophila melanogaster
Source: Gene Ontology annotations
Aspect: molecular function
Evidence codes: IBA biological aspect of ancestor; IDA direct assay; IEA electronic annotation; IKR key residues; IMP mutant phenotype; ISS sequence or structural similarity; TAS traceable author statement

Catalysis of the reaction: L-iditol + NAD+ = L-sorbose + NADH + H+. Acts on a number of sugar alcohols, including (but not limited to) L-iditol, D-glucitol, D-xylitol, and D-galactitol.

Genes annotated directly (2):
- Sodh1 (Sorbitol dehydrogenase 1): enables, IDA PMID:9852094; IBA; IEA
- Sodh2 (Sorbitol dehydrogenase 2): enables, IMP PMID:32367058; TAS PMID:35687590; ISS; IBA; 1 more

Shown not to apply (1):
- CG4836 (uncharacterized protein): enables, IKR PMID:39975507

Identifier: GO:0003939
Parent terms: is a alcohol dehydrogenase (NAD+) activity
